Organism: Caenorhabditis elegans
Source: WormBase phenotype annotations

Genes whose perturbation gives this phenotype (2):
- itr-1 (Inositol 1,4,5-trisphosphate receptor itr-1): (RNAi) WBPaper00026608
- unc-55 (Nuclear hormone receptor unc-55): (allele) WBPaper00032054

Phenotype: periodic spicule prodding defective
Males exhibit defects in the continuous prodding of spicule tips at the vulva prior to prolonged spicule insertion.
Identifier: WBPhenotype:0004007
Parent terms: is a spicule insertion defective
